Compound: TCMDC-124479
Species: Homo sapiens
Database: DGIdb

Targets (5):
- CYP3A4 (cytochrome P450 family 3 subfamily A member 4): DTC
- CYP2C19 (cytochrome P450 family 2 subfamily C member 19): DTC
- CYP2D6 (cytochrome P450 family 2 subfamily D member 6 (gene/pseudogene)): DTC
- CYP1A2 (cytochrome P450 family 1 subfamily A member 2): DTC
- HSD17B10 (hydroxysteroid 17-beta dehydrogenase 10): DTC
